Disease: Psychomotor Agitation
Species: Homo sapiens
Database: DisGeNET, curated associations
UMLS: C3887612
Class: Finding

Associated genes (4):
- MAPT (microtubule associated protein tau): score 0.40; CTD; 1 papers
- ADCYAP1 (adenylate cyclase activating polypeptide 1): score 0.30; CTD; 1 papers
- CACNA1C (calcium voltage-gated channel subunit alpha1 C): score 0.30; CTD; 1 papers
- RAI1 (retinoic acid induced 1): score 0.30; CTD; 1 papers
